Organism: Homo sapiens
Source: Orphanet rare diseases and associated genes

Associated genes (1):
- SLC25A19 (solute carrier family 25 member 19): disease-causing germline mutation(s), PMID:20301539

Disease: Amish lethal microcephaly
A very rare syndrome characterized by extreme microcephaly and early death, within the first year.
Identifier: ORPHA:99742
Parent terms: is a Syndrome with microcephaly as a major feature; is a Disorder of thiamine metabolism and transport
